Signature: Breast_Miller07_56genes
Species: Homo sapiens
Database: GeneSigDB
Description: Table 5 - Genes most significantly changed according to SAM; Down-regulated
Tissue: Breast
Study organism: Human
Platform: affy_U133A
Source paper: PMID 17885619, Table5a1

Genes (53):
PMAIP1, MAPT, CYP2B6, ORC6, MCM2, GREB1, HMGB2, MAD2L1, PCLAF, KIF2C, SHCBP1, FKBP4, CCNB1, TIMELESS, CDKN3, KPNA2, MELK, CELSR2, ZWINT, CCNB2, IGF1R, TOP2A, KDM4B, MCM6, FEN1,
TPBG, H2AX, DHFR, RACGAP1, CENPU, TFF1, MREG, NCAPG, UBE2C, TYMS, ECT2, CDK1, CCNA2, PBK, MYB, TRIP13, RRM2, CKS2, CENPF, NEK2, KIF14, TMPO, BUB1B, NUSAP1, SLC7A1,
DLGAP5, GINS1, DTL
